Chlamydia trachomatis B/TZ1A828/OT: curated Gene Ontology annotations
Source: UniProt-GOA
Evidence codes: ISS sequence or structural similarity

cysteine-type deubiquitinase activity (molecular function, GO:0004843)
- cdu1 (Deubiquitinase and deneddylase Dub1): enables, ISS
- cdu2 (Deubiquitinase and deneddylase Dub2): enables, ISS

deNEDDylase activity (molecular function, GO:0019784)
- cdu1: enables, ISS
- cdu2: enables, ISS

extracellular region (cellular component, GO:0005576)
- cdu1: located in, ISS
- cdu2: located in, ISS

protein deneddylation (biological process, GO:0000338)
- cdu1: involved in, ISS
- cdu2: involved in, ISS

protein deubiquitination (biological process, GO:0016579)
- cdu1: involved in, ISS
- cdu2: involved in, ISS
